# GO0008340 determination of adult lifespan

Organism: Rattus norvegicus
Source: miEAA, miRWalk GO mature

microRNAs (5):
rno-miR-30e-5p, rno-miR-30b-5p, rno-miR-30c-5p, rno-miR-30a-5p, rno-miR-30d-5p
